# smad4

Organism: Homo sapiens
Source: Harmonizome dataset GeneRIF Biological Term Annotations
Set type: biological term
Association: gene-biological term associations from literature-supported statements describing functions of genes
Measurement: association by literature curation

SMAD family member 4. This gene encodes a member of the Smad family of signal transduction proteins. Smad proteins are phosphorylated and activated by transmembrane serine-threonine receptor kinases in response to TGF-beta signaling. The product of this gene forms homomeric complexes and heteromeric complexes with other activated Smad proteins, which then accumulate in the nucleus and regulate the transcription of target genes. This protein binds to DNA and recognizes an 8-bp palindromic sequence (GTCTAGAC) called the Smad-binding element (SBE). The Smad proteins are subject to complex regulation by post-translational modifications. Mutations or deletions in this gene have been shown to result in pancreatic cancer, juvenile polyposis syndrome, and hereditary hemorrhagic telangiectasia syndrome. [provided by RefSeq, Oct 2009] (NCBI Entrez Gene Database, 4089)

Genes (108):
- HRAS (HRas proto-oncogene, GTPase)
- KRAS (KRas proto-oncogene, GTPase)
- RUNX1T1 (RUNX1 partner transcriptional co-repressor 1)
- CDC42 (cell division cycle 42)
- BMP2 (bone morphogenetic protein 2)
- SUMO1 (small ubiquitin like modifier 1)
- CAV1 (caveolin 1)
- SMAD4 (SMAD family member 4)
- GATA3 (GATA binding protein 3)
- TTF1 (transcription termination factor 1)
- TOB1 (transducer of ERBB2, 1)
- TGFBR1 (transforming growth factor beta receptor 1)
- RECK (reversion inducing cysteine rich protein with kazal motifs)
- MIR182 (microRNA 182)
- DACH1 (dachshund family transcription factor 1)
- ZFYVE16 (zinc finger FYVE-type containing 16)
- RELA (RELA proto-oncogene, NF-kB subunit)
- MIR224 (microRNA 224)
- KRT23 (keratin 23)
- CDX2 (caudal type homeobox 2)
- TRIM33 (tripartite motif containing 33)
- MIR888 (microRNA 888)
- SMURF2 (SMAD specific E3 ubiquitin protein ligase 2)
- SMAD2 (SMAD family member 2)
- FSCN1 (fascin actin-bundling protein 1)
- DKK3 (dickkopf Wnt signaling pathway inhibitor 3)
- MIR146A (microRNA 146a)
- PLAU (plasminogen activator, urokinase)
- PAK1 (p21 (RAC1) activated kinase 1)
- CSMD1 (CUB and Sushi multiple domains 1)
- BAMBI (BMP and activin membrane bound inhibitor)
- CDH1 (cadherin 1)
- YWHAE (tyrosine 3-monooxygenase/tryptophan 5-monooxygenase activation protein epsilon)
- SKI (SKI proto-oncogene)
- IPO8 (importin 8)
- MMP9 (matrix metallopeptidase 9)
- FOXM1 (forkhead box M1)
- SMAD3 (SMAD family member 3)
- MYO18A (myosin XVIIIA)
- TSC22D1 (TSC22 domain family member 1)
- MIR183 (microRNA 183)
- HOXA9 (homeobox A9)
- NUP214 (nucleoporin 214)
- AGR2 (anterior gradient 2, protein disulphide isomerase family member)
- LEF1 (lymphoid enhancer binding factor 1)
- MST1R (macrophage stimulating 1 receptor)
- CRYAB (crystallin alpha B)
- BBC3 (BCL2 binding component 3)
- CDKN2A (cyclin dependent kinase inhibitor 2A)
- SMAD1 (SMAD family member 1)
- NLK (nemo like kinase)
- S100A8 (S100 calcium binding protein A8)
- MIR376C (microRNA 376c)
- BMPR1A (bone morphogenetic protein receptor type 1A)
- AR (androgen receptor)
- MIR205 (microRNA 205)
- UBE2I (ubiquitin conjugating enzyme E2 I)
- TP53 (tumor protein p53)
- DAXX (death domain associated protein)
- NFKB1 (nuclear factor kappa B subunit 1)
- MIR494 (microRNA 494)
- SKIL (SKI like proto-oncogene)
- RHOT1 (ras homolog family member T1)
- USP9X (ubiquitin specific peptidase 9 X-linked)
- WWOX (WW domain containing oxidoreductase)
- WWP1 (WW domain containing E3 ubiquitin protein ligase 1)
- SMAD7 (SMAD family member 7)
- ESR1 (estrogen receptor 1)
- TNF (tumor necrosis factor)
- EGFR (epidermal growth factor receptor)
- PRKAR2A (protein kinase cAMP-dependent type II regulatory subunit alpha)
- SP1 (Sp1 transcription factor)
- CTNNB1 (catenin beta 1)
- WNT1 (Wnt family member 1)
- LEMD3 (LEM domain containing 3)
- MUC5AC (mucin 5AC, oligomeric mucus/gel-forming)
- GATA4 (GATA binding protein 4)
- ID1 (inhibitor of DNA binding 1)
- GADD45B (growth arrest and DNA damage inducible beta)
- MIR130A (microRNA 130a)
- COL1A1 (collagen type I alpha 1 chain)
- YY1 (YY1 transcription factor)
- BMI1 (BMI1 proto-oncogene, polycomb ring finger)
- NEWENTRY
- VPS39 (VPS39 subunit of HOPS complex)
- IPO7 (importin 7)
- MIR483 (microRNA 483)
- LAMA3 (laminin subunit alpha 3)
- SERPINE1 (serpin family E member 1)
- MIR20A (microRNA 20a)
- FHL2 (four and a half LIM domains 2)
- BTRC (beta-transducin repeat containing E3 ubiquitin protein ligase)
- BMP4 (bone morphogenetic protein 4)
- PTGS2 (prostaglandin-endoperoxide synthase 2)
- MMP2 (matrix metallopeptidase 2)
- JUN (Jun proto-oncogene, AP-1 transcription factor subunit)
- IL6 (interleukin 6)
- MIR1260B (microRNA 1260b)
- TGFBR2 (transforming growth factor beta receptor 2)
- NDRG1 (N-myc downstream regulated 1)
- CLTC (clathrin heavy chain)
- STK11 (serine/threonine kinase 11)
- EFNA2 (ephrin A2)
- SFRP1 (secreted frizzled related protein 1)
- TGFB1 (transforming growth factor beta 1)
- THRA (thyroid hormone receptor alpha)
- PTEN (phosphatase and tensin homolog)
- PARP1 (poly(ADP-ribose) polymerase 1)
